Corvus brachyrhynchos: curated Gene Ontology annotations
Source: UniProt-GOA
Evidence codes: ISS sequence or structural similarity

apical part of cell (cellular component, GO:0045177)
- N302_02571 (Orexin receptor type 2): located in, ISS (part of proventriculus; part of mesentery of jejunum; part of ileal epithelium; part of caecum epithelium; part of nerve fiber)
- N302_15188 (Alpha-1,4 glucan phosphorylase): located in, ISS (part of retinal ganglion cell)

axon (cellular component, GO:0030424)
- N302_04897 (Neuronal acetylcholine receptor subunit alpha-7): located in, ISS (part of midbrain; part of diencephalic nucleus; part of neuropil)
- N302_02205 (Neuronal acetylcholine receptor subunit beta-2): located in, ISS (part of midbrain; part of diencephalic nucleus; part of neuropil)

bicellular tight junction (cellular component, GO:0005923)
- N302_01671 (Alpha-actinin-1): located in, ISS

brush border (cellular component, GO:0005903)
- N302_07440 (Vinculin): located in, ISS

cell body (cellular component, GO:0044297)
- N302_01722 (Actin, alpha cardiac muscle 1): located in, ISS (part of mesenchymal stem cell)
- N302_13485 (Actin, aortic smooth muscle): located in, ISS (part of mesenchymal stem cell)
- N302_14497 (Actin, alpha skeletal muscle): located in, ISS (part of mesenchymal stem cell)

cell leading edge (cellular component, GO:0031252)
- N302_01671: located in, ISS

cytoplasm (cellular component, GO:0005737)
- N302_13717 (Tyrosine 3-monooxygenase): located in, ISS (part of adrenal medulla)
- N302_04186 (High mobility group protein B2): located in, ISS
- N302_01722: located in, ISS (part of mesenchymal stem cell)
- N302_13485: located in, ISS (part of mesenchymal stem cell)
- N302_12781 (Myoglobin): located in, ISS (part of pigmented layer of retina; part of outer plexiform layer of retina; part of retinal ganglion cell; part of camera-type eye photoreceptor cell)
- N302_05397 (Glucocorticoid receptor): located in, ISS
- N302_04897: located in, ISS (part of midbrain; part of diencephalic nucleus; part of neuropil)
- N302_15435 (Eukaryotic translation initiation factor 4E): located in, ISS
- N302_01688 (Eukaryotic translation initiation factor 2 subunit 1): located in, ISS
- N302_02205: located in, ISS (part of midbrain; part of diencephalic nucleus; part of neuropil)
- N302_14497: located in, ISS (part of mesenchymal stem cell)
- N302_15618 (Aquaporin-5): located in, ISS (part of crypt of Lieberkuhn of jejunum)

cytoskeleton (cellular component, GO:0005856)
- N302_11832 (Actin, cytoplasmic 1): located in, ISS

dendrite (cellular component, GO:0030425)
- N302_04897: located in, ISS (part of midbrain; part of diencephalic nucleus; part of neuropil)
- N302_02205: located in, ISS (part of midbrain; part of diencephalic nucleus; part of neuropil)

dense body (cellular component, GO:0097433)
- N302_11832: located in, ISS
- N302_01671: located in, ISS

extracellular region (cellular component, GO:0005576)
- N302_10996 (Thyroglobulin type-1 domain-containing protein): located in, ISS
- N302_10663 (Prolactin): located in, ISS
- N302_04186: located in, ISS
- N302_09842 (Growth/differentiation factor 8): located in, ISS

filopodium (cellular component, GO:0030175)
- N302_01722: located in, ISS (part of mesenchymal stem cell)
- N302_13485: located in, ISS (part of mesenchymal stem cell)
- N302_14497: located in, ISS (part of mesenchymal stem cell)

focal adhesion (cellular component, GO:0005925)
- N302_12565 (Paxillin): located in, ISS
- N302_11832: located in, ISS
- N302_01671: located in, ISS

inner dense plaque of desmosome (cellular component, GO:0090637)
- N302_07440: located in, ISS
- N302_01671: located in, ISS

lamellipodium (cellular component, GO:0030027)
- N302_01722: located in, ISS (part of mesenchymal stem cell)
- N302_13485: located in, ISS (part of mesenchymal stem cell)
- N302_01671: located in, ISS
- N302_14497: located in, ISS (part of mesenchymal stem cell)

lateral plasma membrane (cellular component, GO:0016328)
- N302_01671: located in, ISS

membrane (cellular component, GO:0016020)
- N302_07544 (Retinoid isomerohydrolase): located in, ISS
- N302_10132 (Guanine nucleotide-binding protein G(T) subunit alpha-1): located in, ISS (part of pinealocyte; part of pineal body)

mitochondrial inner membrane (cellular component, GO:0005743)
- MT-CYB (Cytochrome b): located in, ISS

nucleus (cellular component, GO:0005634)
- N302_04472 (Nuclear respiratory factor 1 NLS/DNA-binding dimerisation domain-containing protein): located in, ISS
- N302_03695 (c-SKI SMAD4-binding domain-containing protein): located in, ISS
- N302_12848 (Actin-related protein 6): located in, ISS
- N302_04186: located in, ISS
- N302_05397: located in, ISS
- N302_00719 (Prospero domain-containing protein): located in, ISS
- N302_02918 (Estrogen receptor): located in, ISS (part of left ovary; part of germinal epithelium of ovary; part of primordial ovarian follicle; part of granulosa cell layer; part of right ovary)

outer dense plaque of desmosome (cellular component, GO:0090636)
- N302_07440: located in, ISS
- N302_01671: located in, ISS

perikaryon (cellular component, GO:0043204)
- N302_04897: located in, ISS (part of midbrain; part of diencephalic nucleus; part of neuropil)
- N302_02205: located in, ISS (part of midbrain; part of diencephalic nucleus; part of neuropil)

perinuclear region of cytoplasm (cellular component, GO:0048471)
- N302_02571: located in, ISS (part of proventriculus; part of mesentery of jejunum; part of ileal epithelium; part of caecum epithelium; part of nerve fiber)
- N302_15188: located in, ISS (part of inner nuclear layer of retina)
- N302_15435: located in, ISS

photoreceptor outer segment (cellular component, GO:0001750)
- N302_16155 (Rhodopsin): located in, ISS (part of retina)

plasma membrane (cellular component, GO:0005886)
- N302_08760 (G-protein coupled receptors family 1 profile domain-containing protein): located in, ISS
- N302_07440: located in, ISS
- N302_08442 (Actin, cytoplasmic type 5): located in, ISS
- N302_11832: located in, ISS
- N302_05563 (Protein kinase C alpha type): located in, ISS

sarcolemma (cellular component, GO:0042383)
- N302_01671: located in, ISS

smooth muscle dense body (cellular component, GO:0030486)
- N302_01671: located in, ISS

stress fiber (cellular component, GO:0001725)
- N302_12565: located in, ISS
- N302_01671: located in, ISS

terminal web (cellular component, GO:1990357)
- N302_07440: located in, ISS
- N302_01671: located in, ISS

transcription regulator complex (cellular component, GO:0005667)
- N302_03695: part of, ISS
- N302_10353 (Aryl hydrocarbon receptor repressor): part of, ISS

zonula adherens (cellular component, GO:0005915)
- N302_07440: located in, ISS
- N302_01671: located in, ISS

DNA geometric change (biological process, GO:0032392)
- N302_04186: involved in, ISS
- N302_09346 (High mobility group protein B3): involved in, ISS
- N302_00895 (HMG box domain-containing protein): involved in, ISS

absorption of visible light (biological process, GO:0016038)
- N302_14740 (Rhodopsin): involved in, ISS

calcium-mediated signaling (biological process, GO:0019722)
- N302_08760: involved in, ISS

chondrocyte development (biological process, GO:0002063)
- N302_06604 (receptor protein serine/threonine kinase): involved in, ISS

courtship behavior (biological process, GO:0007619)
- N302_13717: involved in, ISS

defense response to Gram-negative bacterium (biological process, GO:0050829)
- N302_04186: involved in, ISS

defense response to Gram-positive bacterium (biological process, GO:0050830)
- N302_04186: involved in, ISS

endochondral bone morphogenesis (biological process, GO:0060350)
- N302_06659 (Bone morphogenetic protein receptor type-2): involved in, ISS
- N302_06604: involved in, ISS

grooming behavior (biological process, GO:0007625)
- N302_13717: involved in, ISS

inflammatory response to antigenic stimulus (biological process, GO:0002437)
- N302_04186: involved in, ISS

light absorption (biological process, GO:0016037)
- N302_16155: involved in, ISS
- N302_14740: involved in, ISS

mRNA stabilization (biological process, GO:0048255)
- N302_02922 (Glucagon / GIP / secretin / VIP family domain-containing protein): involved in, ISS

mesenchyme migration (biological process, GO:0090131)
- N302_01722: involved in, ISS
- N302_13485: involved in, ISS
- N302_14497: involved in, ISS

muscle cell proliferation (biological process, GO:0033002)
- N302_09842: involved in, ISS

negative regulation of DNA-templated transcription (biological process, GO:0045892)
- N302_03695: involved in, ISS
- N302_10353: involved in, ISS

negative regulation of appetite (biological process, GO:0032099)
- N302_11588 (Glucagon / GIP / secretin / VIP family domain-containing protein): involved in, ISS

negative regulation of chondrocyte proliferation (biological process, GO:1902731)
- N302_06604: involved in, ISS

negative regulation of gene expression (biological process, GO:0010629)
- N302_11977 (Hepatocyte growth factor): involved in, ISS (occurs in skeletal muscle satellite cell); involved in, ISS

negative regulation of myoblast proliferation (biological process, GO:2000818)
- N302_09842: involved in, ISS

negative regulation of satellite cell differentiation (biological process, GO:1902725)
- N302_11977: involved in, ISS
- N302_09842: involved in, ISS

negative regulation of skeletal muscle satellite cell proliferation (biological process, GO:1902723)
- N302_09842: involved in, ISS

positive regulation of cartilage development (biological process, GO:0061036)
- N302_06659: involved in, ISS
- N302_06604: involved in, ISS

positive regulation of gene expression (biological process, GO:0010628)
- N302_11977: involved in, ISS (occurs in skeletal muscle satellite cell); involved in, ISS
- N302_01722: involved in, ISS (has input UniProtKB:E1C3A6)
- N302_13485: involved in, ISS (has input UniProtKB:E1C3A6)
- N302_02918: involved in, ISS
- N302_14497: involved in, ISS (has input UniProtKB:E1C3A6)

positive regulation of protein phosphorylation (biological process, GO:0001934)
- N302_11977: involved in, ISS (occurs in skeletal muscle satellite cell)

positive regulation of skeletal muscle satellite cell proliferation (biological process, GO:1902724)
- N302_11977: involved in, ISS

prolactin secretion (biological process, GO:0070459)
- N302_02922: involved in, ISS

protein homotrimerization (biological process, GO:0070207)
- N302_16155: involved in, ISS

protein sumoylation (biological process, GO:0016925)
- N302_09783 (Small ubiquitin-related modifier): involved in, ISS

proteoglycan biosynthetic process (biological process, GO:0030166)
- N302_06659: involved in, ISS
- N302_06604: involved in, ISS

regulation of dendrite extension (biological process, GO:1903859)
- N302_09767 (Tyrosine-protein kinase receptor): involved in, ISS

response to cold (biological process, GO:0009409)
- N302_06434 (Heat shock 70 kDa protein): involved in, ISS
- N302_09814 (60 kDa heat shock protein, mitochondrial): involved in, ISS

response to growth hormone (biological process, GO:0060416)
- N302_13717: involved in, ISS (occurs in brain)

response to heat (biological process, GO:0009408)
- N302_06434: involved in, ISS
- N302_05397: involved in, ISS

response to light stimulus (biological process, GO:0009416)
- N302_10132: involved in, ISS (part of pinealocyte; part of pineal body)

response to lipopolysaccharide (biological process, GO:0032496)
- N302_04186: involved in, ISS

sarcomere organization (biological process, GO:0045214)
- N302_01671: involved in, ISS (occurs in skeletal muscle myoblast)

skeletal muscle fiber development (biological process, GO:0048741)
- N302_01671: involved in, ISS (occurs in skeletal muscle myoblast)

skeletal muscle satellite cell migration (biological process, GO:1902766)
- N302_10143 (Transforming protein RhoA): involved in, ISS
- N302_09126 (Rho-related GTP-binding protein RhoC): involved in, ISS

social behavior (biological process, GO:0035176)
- N302_13717: involved in, ISS

vocalization behavior (biological process, GO:0071625)
- N302_13717: involved in, ISS

wound healing, spreading of cells (biological process, GO:0044319)
- N302_10143: involved in, ISS
- N302_09126: involved in, ISS

DNA binding, bending (molecular function, GO:0008301)
- N302_04186: enables, ISS
- N302_09346: enables, ISS
- N302_00895: enables, ISS

DNA-binding transcription factor binding (molecular function, GO:0140297)
- N302_03695: enables, ISS
- N302_15435: enables, ISS

G protein-coupled receptor activity (molecular function, GO:0004930)
- N302_08760: enables, ISS

RNA polymerase II cis-regulatory region sequence-specific DNA binding (molecular function, GO:0000978)
- N302_04472: enables, ISS

all-trans-retinyl-ester hydrolase, 11-cis retinol forming activity (molecular function, GO:0052885)
- N302_07544: enables, ISS

alpha-actinin binding (molecular function, GO:0051393)
- N302_01671: enables, ISS

aralkylamine N-acetyltransferase activity (molecular function, GO:0004059)
- N302_03282 (Serotonin N-acetyltransferase): enables, ISS (occurs in pineal body)

bubble DNA binding (molecular function, GO:0000405)
- N302_00895: enables, ISS

calcium ion binding (molecular function, GO:0005509)
- N302_10111 (Troponin C, slow skeletal and cardiac muscles): enables, ISS

carbon monoxide binding (molecular function, GO:0070025)
- N302_12781: enables, ISS

cardiolipin binding (molecular function, GO:1901612)
- N302_07544: enables, ISS

core promoter sequence-specific DNA binding (molecular function, GO:0001046)
- N302_10353: enables, ISS

enzyme binding (molecular function, GO:0019899)
- N302_15435: enables, ISS

eukaryotic initiation factor 4G binding (molecular function, GO:0031370)
- N302_15435: enables, ISS

four-way junction DNA binding (molecular function, GO:0000400)
- N302_04186: enables, ISS
- N302_09346: enables, ISS
- N302_00895: enables, ISS

nuclear estrogen receptor activity (molecular function, GO:0030284)
- N302_02918: enables, ISS

oxygen binding (molecular function, GO:0019825)
- N302_12781: enables, ISS

peptide hormone binding (molecular function, GO:0017046)
- N302_08760: enables, ISS

phosphatidylcholine binding (molecular function, GO:0031210)
- N302_07544: enables, ISS

phosphatidylinositol-4,5-bisphosphate phospholipase C activity (molecular function, GO:0004435)
- N302_14362 (Phosphoinositide phospholipase C): enables, ISS

phosphatidylserine binding (molecular function, GO:0001786)
- N302_07544: enables, ISS

protein domain specific binding (molecular function, GO:0019904)
- N302_03695: enables, ISS

protein heterodimerization activity (molecular function, GO:0046982)
- N302_10353: enables, ISS

protein homodimerization activity (molecular function, GO:0042803)
- N302_04472: enables, ISS
- N302_03695: enables, ISS
- N302_16155: enables, ISS
- N302_01671: enables, ISS

sequence-specific DNA binding (molecular function, GO:0043565)
- N302_03695: enables, ISS

supercoiled DNA binding (molecular function, GO:0097100)
- N302_00895: enables, ISS

transcription corepressor activity (molecular function, GO:0003714)
- N302_12529 (Histone deacetylase): enables, ISS

transmembrane signaling receptor activity (molecular function, GO:0004888)
- N302_08760: enables, ISS

tyrosine 3-monooxygenase activity (molecular function, GO:0004511)
- N302_13717: enables, ISS

vinculin binding (molecular function, GO:0017166)
- N302_12565: enables, ISS
- N302_01671: enables, ISS

voltage-gated monoatomic ion channel activity (molecular function, GO:0005244)
- N302_09767: enables, ISS
